resistance to chemicals: decreased (ebselen)
Saccharomyces cerevisiae S288C, Saccharomyces Genome Database phenotype annotations

Parent terms: is a resistance to chemicals: decreased

Genes whose perturbation gives this phenotype (4):
- UBX4 (Ubx4p): null, homozygous diploid, systematic mutation set PMID:24360837
- GSH2 (glutathione synthase): null, homozygous diploid, systematic mutation set PMID:24360837
- GLR1 (glutathione-disulfide reductase GLR1): null, homozygous diploid, systematic mutation set PMID:24360837
- GSH1 (glutamate--cysteine ligase): null, homozygous diploid, systematic mutation set PMID:24360837
